# uDENN domain

Organism: Homo sapiens
Source: Harmonizome dataset InterPro Predicted Protein Domain Annotations
Set type: protein domain
Association: protein-protein domain associations by sequence similarity to domain signatures
Measurement: association by computational motif search

Genes (16):
- DENND1A (DENN domain containing 1A)
- DENND1B (DENN domain containing 1B)
- DENND1C (DENN domain containing 1C)
- DENND2A (DENN domain containing 2A)
- DENND2B (DENN domain containing 2B)
- DENND2C (DENN domain containing 2C)
- DENND2D (DENN domain containing 2D)
- DENND3 (DENN domain containing 3)
- DENND4A (DENN domain containing 4A)
- DENND4B (DENN domain containing 4B)
- DENND4C (DENN domain containing 4C)
- DENND5A (DENN domain containing 5A)
- DENND5B (DENN domain containing 5B)
- MADD (MAP kinase activating death domain)
- SBF1 (SET binding factor 1)
- SBF2 (SET binding factor 2)

Link: https://www.ebi.ac.uk/interpro/entry/IPR005113
